Gene set: diffuse mesangial sclerosis
Species: Homo sapiens
Database: Harmonizome dataset GWASdb SNP-Phenotype Associations
Description: Diffuse sclerosis of the mesangium, as manifestated by diffuse mesangial matrix expansion. (Human Phenotype Ontology, HP_0001967)
Link: http://jjwanglab.org/gwasdb/gwasdb2/gwasdb2/go_trait/HP:0001967
Set type: phenotype
Association: gene-phenotype associations by manual GWAS curation
Measurement: genetic association by data aggregation from genome-wide association and other genetic association studies

Genes (365):
HLA-DRA, IL23R, STAT4, TSBP1, LPP, ATG16L1, NOTCH4, TNXB, BLTP1, OTUD3, ATXN2, ITGAM, HLA-DPA1, ERBB3, BAG6, TAP2, MCCD1, CARINH, HLA-F-AS1, EHMT2, CLEC16A, HLA-DMB, C2, NAA25, CD58,
NKX2-3, ETS1, CTSH, HLA-DQA2, HLA-DQB2, HLA-DRB4, IL13, EVI5, TAGAP, ZGPAT, CFB, TRAF1, TNFRSF1A, TNFSF14, AHI1, TNPO3, LACC1, BTNL2, PUS10, TNIP1, HLA-DQA1, TNFAIP3, GSDMB, CEP43, MST1,
MMEL1, BACH2, GLIS3, ANKRD55, CD86, SIRPG, IL2RA, HLA-DMA, CCR6, CD69, IFIH1, PRKD2, CYP24A1, METTL1, CDSN, PSORS1C1, POU5F1, CTLA4, CBLB, STAT3, SP140, PTPN2, TNFSF15, TCF19, SLC30A7,
KIF1B, BANK1, RNF5, BRD2, NCOA5, SPRED2, PPT2, CDKAL1, ZMIZ1, STAT2, LOC100506459, ITLN1, JAZF1, INAVA, ATXN2L, AGAP2, HORMAD2, SBNO2, DHX16, ICOSLG, AGER, TIMMDC1, MALT1, CD247, CD6,
IGF2, PHRF1, DKKL1, MAPK1, ZNF767P, SKAP2, ICOS, RNASEL, HLA-DPB1, PXK, PLEK, PVT1, ARHGAP31, CD40, CLECL1, CD226, SPATA2, MPV17L2, MERTK, C6orf15, ADAD1, SLC15A2, UBASH3A, BATF, CIMAP1B,
IL7R, CTNNA3, MLANA, ZFP90, LOC100506047, SLC44A4, IL17REL, MACIR, FAM107A, HLA-F, RPS6KB1, KCNMA1, ZBTB46, MANBA, SOX5, PRRC2A, HSPA1L, WHR1, MGAT5, EPS15L1, SKIC2, HCG22, HACE1, PRKRA, SPEF2,
LOC100294145, NELFE, SAE1, AK5, SUMF1, MSH5, MPHOSPH9, MYNN, SNHG28, TMEM39A, CLSTN2, SYK, GRB10, ARHGEF10, GPC5, PVR, ZNF433, KIF21B, VAV2, TRIM31, KANK1, MUCL3, LINC01551, ASAP1, PDZRN4,
CSMD1, LEKR1, NDFIP1, DNAJB11, RAPGEF5, RPL5, RREB1, RELN, FCRL3, NRXN1, MOG, C1GALT1, ALPK2, TRIM2, EGFL6, CHST12, PLCL2, NLRP11, CARMIL1, SLC24A3, TIAM1, TOGARAM2, TLL1, PCSK5, YWHAG,
MET, AXDND1, OPCML, TG, KPNB1, IL12A, LOC100506023, NCKAP5, GPR75-ASB3, SAMD12, VTI1A, POPDC3, POU2F3, FHIT, DDX39B, IMMP2L, HSDL1, ETV6, CDH18, PCDH7, DYSF, DIPK1A, ELMO1, ERBB4, PHACTR2,
HS6ST3, TRIM10, HDAC9, SDCBP2, NXN, TBC1D4, CLDN14, RNF213, PARD3B, TNKS, SMAD3, EFNA5, APBB1IP, MCTP2, CNDP2, GRM7, DGKQ, DPPA2, PKIA, HEMK1, RBMS3, CCHCR1, MAML3, GATC, CYFIP1,
NKAIN2, ALDH1A2, EVA1A, HSD17B2, CD300A, ZNF423, NSD1, CASK, COL27A1, SLIT3, NPHS2, DENND1A, ERG, TGFBR3, LRRC4C, PSORS1C2, ANKRD26P3, GRIK1, NRG1, GALNT17, CTNND2, STX8, E2F5, MAGEB10, TNP2,
RBFOX1, TRAPPC9, ST6GALNAC3, LOC388210, CACNA2D1, CPVL, MUC22, PTCHD1-AS, CPE, KSR2, ARHGEF12, CADM2, MUC21, SYN3, ZBTB20, CRACD, CPNE4, AACS, RIN2, BABAM2, ARHGEF3, TRIM26, ASB3, APOM, DNAAF4,
A2ML1, PLXNA2, CNTN6, ROBO2, OSBP2, NCF4, IL6, EPHA6, SFSWAP, LOC158435, RPS6KA1, ARHGAP17, PPP3CA, ZFP69, IL7, RAB3B, HNRNPLL, RRP1B, ALK, ARMC9, GFI1, AGBL1, KDM4C, TSPAN16, IRAK2,
GRIK4, GIMAP1-GIMAP5, DSCAML1, NOL10, TENM4, CENPM, AGPAT1, CHODL, RSPO2, NPAS3, C1QB, SUSD3, DOCK2, SORBS2, CADPS2, FBXO32, USP8, HPGDS, DNM3, LRRK1, UNC5B, PTGER3, CTNNA2, ICAM3, PDZD2,
CDH11, TTYH2, IL12RB2, HAPLN1, COL25A1, PAK5, TAFA1, MXD1, HDGFL3, DIAPH1, CYB5B, LOC440600, KLRB1, DSCAM, STK39
